Organism: Drosophila melanogaster
Source: Alliance of Genome Resources curated wild-type expression

Genes expressed here (1):
- tll (tailless): (embryonic stage 9, in situ reporter) PMID:12835380; (embryonic stage 10, in situ reporter) PMID:12835380; 1 more

Structure: Pad4 neuroblast
Neuroblast 4 of the dorsal anterior protocerebrum.
Identifier: FBbt:00005845
Parent terms: is a dorsal anterior protocerebral neuroblast
